microRNA set: Signal Transduction
Species: Homo sapiens
Database: miEAA, miRPathDB Reactome mature

microRNAs (142):
- hsa-miR-34a-3p
- hsa-miR-33b-5p
- hsa-miR-16-5p
- hsa-miR-98-5p
- hsa-miR-135b-5p
- hsa-miR-628-3p
- hsa-miR-483-3p
- hsa-miR-410-3p
- hsa-miR-323a-3p
- hsa-miR-124-3p
- hsa-miR-200a-3p
- hsa-miR-106b-5p
- hsa-miR-196b-5p
- hsa-miR-194-5p
- hsa-miR-9-3p
- hsa-miR-8085
- hsa-miR-424-5p
- hsa-miR-615-3p
- hsa-miR-193b-3p
- hsa-miR-3619-3p
- hsa-miR-21-5p
- hsa-miR-146a-5p
- hsa-miR-466
- hsa-miR-145-5p
- hsa-miR-135a-5p
- hsa-miR-574-3p
- hsa-miR-199a-5p
- hsa-miR-125a-5p
- hsa-miR-130a-3p
- hsa-miR-6750-5p
- hsa-miR-585-3p
- hsa-miR-22-3p
- hsa-miR-149-5p
- hsa-miR-107
- hsa-miR-1-5p
- hsa-miR-301b-3p
- hsa-miR-663a
- hsa-miR-30c-5p
- hsa-miR-203a-5p
- hsa-miR-3666
- hsa-miR-146b-5p
- hsa-miR-4295
- hsa-miR-29a-3p
- hsa-miR-490-5p
- hsa-miR-15a-5p
- hsa-miR-296-5p
- hsa-miR-133b
- hsa-miR-34c-5p
- hsa-miR-206
- hsa-miR-376c-3p
- hsa-miR-208a-3p
- hsa-miR-6802-5p
- hsa-miR-30a-3p
- hsa-miR-6716-5p
- hsa-miR-208b-3p
- hsa-miR-583
- hsa-miR-892b
- hsa-miR-26a-5p
- hsa-miR-503-5p
- hsa-miR-182-5p
- hsa-miR-29c-3p
- hsa-miR-518c-3p
- hsa-miR-27b-3p
- hsa-miR-216b-5p
- hsa-miR-23b-3p
- hsa-miR-204-5p
- hsa-miR-31-5p
- hsa-miR-499a-5p
- hsa-miR-744-5p
- hsa-miR-31-3p
- hsa-miR-203a-3p
- hsa-miR-301a-3p
- hsa-miR-148a-3p
- hsa-miR-221-3p
- hsa-miR-1471
- hsa-miR-1178-3p
- hsa-miR-423-3p
- hsa-miR-494-3p
- hsa-miR-302a-5p
- hsa-miR-205-5p
- hsa-miR-34a-5p
- hsa-miR-4799-5p
- hsa-miR-6822-5p
- hsa-miR-126-3p
- hsa-miR-133a-5p
- hsa-miR-1-3p
- hsa-miR-139-5p
- hsa-miR-378a-3p
- hsa-miR-9-5p
- hsa-miR-6731-5p
- hsa-miR-454-3p
- hsa-miR-181a-5p
- hsa-miR-101-3p
- hsa-miR-223-3p
- hsa-miR-195-5p
- hsa-miR-17-5p
- hsa-miR-525-3p
- hsa-miR-125b-5p
- hsa-miR-19a-3p
- hsa-miR-1537-3p
- hsa-miR-200c-3p
- hsa-miR-27a-3p
- hsa-miR-29b-3p
- hsa-miR-130b-3p
- hsa-miR-99b-3p
- hsa-miR-23a-3p
- hsa-miR-451a
- hsa-miR-96-5p
- hsa-miR-4643
- hsa-miR-5003-5p
- hsa-miR-138-5p
- hsa-miR-497-5p
- hsa-miR-200c-5p
- hsa-miR-132-3p
- hsa-miR-200b-3p
- hsa-miR-487b-3p
- hsa-miR-20a-5p
- hsa-miR-6886-3p
- hsa-miR-214-3p
- hsa-miR-452-5p
- hsa-miR-30a-5p
- hsa-miR-524-3p
- hsa-miR-103a-3p
- hsa-miR-1276
- hsa-miR-19b-3p
- hsa-miR-218-5p
- hsa-miR-15b-5p
- hsa-miR-155-5p
- hsa-miR-184
- hsa-miR-335-5p
- hsa-miR-708-5p
- hsa-miR-93-5p
- hsa-miR-646
- hsa-miR-224-5p
- hsa-miR-144-5p
- hsa-miR-152-3p
- hsa-miR-140-5p
- hsa-miR-938
- hsa-miR-185-5p
- hsa-miR-429
- hsa-miR-6838-5p
- hsa-miR-448
